Organism: Caenorhabditis elegans
Source: WormBase phenotype annotations

Genes whose perturbation gives this phenotype (2):
- abts-1 (Anion exchange protein): (allele) WBPaper00038249
- unc-49 (Gamma-aminobutyric acid receptor subunit beta;Neur_chan_memb domain-containing protein;Neurotransmitter-gated ion-channel ligand-binding domain-containing protein;Neurotransmitter-gated ion-channel transmembrane domain-containing protein;uncharacterized protein): (allele) WBPaper00038249

Phenotype: egg laying response to muscimol variant
Animals do not mimic control animals in their egg-laying response to muscimol exposure. In C. elegans, muscimol inhibits egg-laying.
Identifier: WBPhenotype:0002070
Parent terms: is a egg laying response to drug variant; is a muscimol response variant
